# platelet activating factor receptor activity

Organism: Rattus norvegicus
Source: Gene Ontology annotations
Aspect: molecular function
Evidence codes: IDA direct assay; IEA electronic annotation; ISO sequence orthology

Combining with platelet activating factor to initiate a change in cell activity.

Genes annotated directly (1):
- Ptafr (platelet-activating factor receptor): enables, IDA PMID:16920964; IEA; ISO

Identifier: GO:0004992
Synonyms: PAF receptor activity
Parent terms: is a G protein-coupled receptor activity
